Gene set: PMC3083931__F1
Species: Homo sapiens
Database: Harmonizome dataset PFOCR Pathway Figure Associations 2023
Description: Canonical and noncanonical nuclear factorKB (NFKB) activation pathways (Pathway Figure Optical Character Recognition, )
Study: PMC3083931
Link: https://pfocr.wikipathways.org/figures/PMC3083931__F1.html
Set type: pathway

Genes (7):
ITCH CD40 RELB RNF11 LTBR RELA TAX1BP1
